Organism: Mus musculus
Source: Gene Ontology annotations
Aspect: biological process
Evidence codes: IEA electronic annotation; IGI genetic interaction; IMP mutant phenotype; ISO sequence orthology

Genes annotated directly (3):
- Atp1a1 (ATPase, Na+/K+ transporting, alpha 1 polypeptide): involved in, ISO
- Calr (calreticulin): involved in, IEA
- Atp1a2 (ATPase, Na+/K+ transporting, alpha 2 polypeptide): involved in, IMP PMID:16243970; ISO; IEA

Shown not to apply (1):
- Atp1a1 : involved in, IGI with Atp1a2 PMID:16243970

Further genes annotated to more specific terms (2):
Nfkb1, Rad51

GO term: response to glycoside
Any process that results in a change in state or activity of a cell or an organism (in terms of movement, secretion, enzyme production, gene expression, etc.) as a result of a glycoside stimulus.
Identifier: GO:1903416
Parent terms: is a response to oxygen-containing compound
Child terms with annotated genes: response to glucoside (2)
